Organism: Caenorhabditis elegans
Source: WormEnrichr library Coexpression Predicted GO Biological Process 2018
Set type: genes predicted for the term from their co-expression with genes already linked to it

Genes (142):
- snr-5 (putative small nuclear ribonucleoprotein F)
- rrp-1 (Ribosomal RNA processing protein 1 homolog)
- cir-1 (CBF1-interacting co-repressor CIR N-terminal domain-containing protein)
- coq-4 (Ubiquinone biosynthesis protein coq-4, mitochondrial)
- utp-11 (putative U3 small nucleolar RNA-associated protein 11)
- aatf-1 (Protein BFR2)
- ZK973.9 (SS18 N-terminal domain-containing protein)
- Y52B11A.10 (MI domain-containing protein)
- nol-53 (Ribosome biogenesis protein NOP53)
- T23D8.3 (Protein LTV1 homolog)
- Y48A6B.3 (Putative H/ACA ribonucleoprotein complex subunit 2-like protein)
- Y53F4B.14 (Protein PET100 homolog, mitochondrial;TPX2 domain-containing protein)
- F49C12.11 (Translation machinery-associated protein 7 homolog)
- arch-1 (Protein archease-like)
- dxbp-1 (DNA/RNA-binding protein Kin17 WH-like domain-containing protein)
- cfim-1 (Cleavage and polyadenylation specificity factor subunit 5)
- mdt-10 (Mediator of RNA polymerase II transcription subunit 10)
- rnp-2 (RRM domain-containing protein)
- E02H1.1 (putative dimethyladenosine transferase)
- hsb-1 (Heat shock factor-binding protein 1)
- nst-1 (Guanine nucleotide-binding protein-like 3 homolog)
- kin-10 (Casein kinase II subunit beta)
- tipn-1 (Protein TIPIN homolog)
- F53E10.6 (RRP15-like protein)
- ZK795.3 (Brix domain-containing protein ZK795.3)
- eme-1 (Crossover junction endonuclease MUS81;ERCC4 domain-containing protein)
- mdt-19 (Mediator of RNA polymerase II transcription subunit 19)
- lsm-1 (U6 snRNA-associated Sm-like protein LSm1)
- prdx-6 (Thioredoxin domain-containing protein)
- lin-37 (uncharacterized protein)
- JC8.4 (CMP/dCMP-type deaminase domain-containing protein)
- riok-2 (Serine/threonine-protein kinase RIO2)
- lpd-7 (Pescadillo homolog)
- emg-1 (Ribosomal RNA small subunit methyltransferase nep-1)
- snrp-3 (U1 small nuclear ribonucleoprotein C)
- nxt-1 (NTF2-related export protein)
- csc-1 (Chromosome segregation and cytokinesis defective protein 1)
- znf-593 (Zinc finger protein 593 homolog)
- lsm-5 (U6 snRNA-associated Sm-like protein LSm5)
- taf-13 (Transcription initiation factor TFIID subunit 13)
- pro-1 (Pre-rRNA-processing protein pro-1)
- lin-52 (Protein lin-52)
- ife-2 (Eukaryotic translation initiation factor 4E-2)
- rpc-11 (DNA-directed RNA polymerase subunit;TFIIS-type domain-containing protein)
- tac-1 (Transforming acid coiled-coil-containing protein 1)
- wdr-46 (WD repeat-containing protein 46)
- R12E2.13 (MIR domain-containing protein)
- W09C5.1 (Ribosome biogenesis protein NSA2 homolog)
- knl-3 (Kinetochore NuLl)
- pmlr-1 (FHA domain-containing protein)
- frg-1 (Protein FRG1 homolog)
- ash-2 (B30.2/SPRY domain-containing protein;Set1/Ash2 histone methyltransferase complex subunit ash-2)
- emre-1 (Essential MCU regulator, mitochondrial)
- rnp-7 (U1 small nuclear ribonucleoprotein 70 kDa)
- acin-1 (SAP domain-containing protein)
- rsl-24D1 (putative ribosome biogenesis protein RLP24)
- cup-2 (Derlin-1)
- popl-4 (Ribonuclease P protein subunit p29)
- eif-6 (Eukaryotic translation initiation factor 6)
- spcs-2 (Signal peptidase complex subunit 2)
- snr-1 (Small nuclear ribonucleoprotein Sm D3)
- rnp-4 (RNA-binding protein rnp-4)
- cpf-2 (RRM domain-containing protein)
- elof-1 (Transcription elongation factor 1 homolog)
- asna-1 (ATPase asna-1)
- agt-1 (Methylated-DNA--protein-cysteine methyltransferase)
- snu-13 (Small nuclear ribonucleoprotein associated homolog 13)
- F26D11.1 (Gluconokinase)
- exos-7 (Ribosomal RNA-processing protein 42)
- bop-1 (Ribosome biogenesis protein BOP1 homolog)
- F52C12.6 (Protein kinase domain-containing protein;non-specific serine/threonine protein kinase)
- chaf-1 (Chromatin assembly factor 1 subunit A dimerization domain-containing protein)
- crn-2 (Deoxyribonuclease TATDN1)
- crn-1 (Flap endonuclease 1)
- rib-1 (Exostosin-1 homolog)
- mrps-16 (Small ribosomal subunit protein bS16m)
- F54E7.9 (N-terminal methionine N(alpha)-acetyltransferase NatE)
- arx-5 (putative actin-related protein 2/3 complex subunit 3)
- cks-1 (Cyclin-dependent kinases regulatory subunit)
- mxl-2 (Max-like protein homolog 2)
- ZK1127.5 (putative RNA 3'-terminal phosphate cyclase-like protein)
- lpd-2 (LiPid Depleted)
- lig-4 (DNA ligase IV)
- sftb-6 (Splicing factor 3B subunit 6-like protein)
- lsm-6 (U6 snRNA-associated Sm-like protein LSm6)
- M02B7.2 (Exonuclease domain-containing protein)
- kbp-2 (Mediator of RNA polymerase II transcription subunit 21)
- snr-3 (Sm domain-containing protein;putative small nuclear ribonucleoprotein Sm D1)
- his-72 (Histone H3.3 type 2)
- puf-12 (Pumilio domain-containing protein 12)
- smu-2 (Smu-2 suppressor of mec-8 and unc-52 protein)
- snfc-5 (SWI/SNF Subunit INI1 DNA binding domain-containing protein)
- F29A7.6 (Protein F29A7.6)
- lmtr-2 (Ragulator complex protein LAMTOR2 homolog)
- ZK1127.4 (Protein BCCIP homolog)
- arx-7 (Actin-related protein 2/3 complex subunit 5)
- rsp-4 (putative splicing factor, arginine/serine-rich 4)
- taf-10 (Transcription initiation factor TFIID subunit 10)
- cyl-1 (Cyclin L homolog cyl-1)
- vps-2 (Charged multivesicular body protein 2a)
- dpy-30 (Dosage compensation protein dpy-30)
- mag-1 (Protein mago nashi homolog)
- csn-5 (COP9 signalosome complex subunit 5)
- set-29 (SET domain-containing protein)
- pro-2 (Nucleolar complex protein 2 homolog)
- rrsr-1 (Ribosome biogenesis regulatory protein homolog)
- lsm-4 (putative U6 snRNA-associated Sm-like protein LSm4)
- Y61A9LA.10 (Bms1-type G domain-containing protein)
- snr-7 (putative small nuclear ribonucleoprotein G)
- F35H10.5 (Centromere protein X)
- bud-31 (Protein BUD31 homolog)
- C47G2.3 (Mitochondrial import inner membrane translocase subunit tim-22)
- mog-3 (Pre-mRNA-splicing factor CWC25 homolog)
- C43E11.9 (60S ribosome subunit biogenesis protein NIP7 homolog)
- pole-4 (Transcription factor CBF/NF-Y/archaeal histone domain-containing protein)
- top-1 (DNA topoisomerase 1)
- W09G3.8 (Immediate early response 3-interacting protein 1)
- F28C10.3 (Protein kinase domain-containing protein)
- Y57G11C.33 (Ras modification protein ERF4)
- rpb-7 (DNA-directed RNA polymerase II subunit RPB7)
- garr-1 (putative H/ACA ribonucleoprotein complex subunit 1-like protein)
- xnp-1 (Transcriptional regulator ATRX homolog)
- dao-5 (Nucleolar protein dao-5)
- dnc-4 (Dynactin subunit 4)
- immp-1 (Peptidase S26 domain-containing protein)
- C25G4.2 (Esterase C25G4.2)
- mrpl-20 (Mitochondrial Ribosomal Protein, Large)
- did-2 (Charged multivesicular body protein 1b)
- skp-1 (mammalian SKIP (Ski interacting protein) homolog)
- F56B3.11 (Mitochondrial import inner membrane translocase subunit Tim21;TIM21-like protein, mitochondrial)
- cap-2 (F-actin-capping protein subunit beta)
- B0336.13 (Transcription initiation factor IIA small chain homolog)
- luc-7L (LUC7-related splicing factor homolog)
- C18A3.3 (putative rRNA-processing protein EBP2 homolog)
- cyn-13 (Peptidyl-prolyl cis-trans isomerase;Peptidyl-prolyl cis-trans isomerase E)
- C16A3.6 (Protein MAK16 homolog)
- vps-28 (Vacuolar protein sorting-associated protein 28 homolog)
- R02D3.8 (Exonuclease domain-containing protein)
- prp-40 (Pre-mRNA-processing factor 40 homolog B;WW domain-containing protein ZK1098.1)
- Y54E10A.10 (Ribosome production factor 2 homolog)
- snr-6 (putative small nuclear ribonucleoprotein E)
- T22H9.1 (rRNA biogenesis protein RRP36)

Gene list: maturation of 5.8S rRNA (GO:0000460)
